Gamma-sarcoglycan-related  limb-girdle muscular dystrophy R5 ORPHA:353
Homo sapiens, Enrichr library Orphanet Augmented 2021

Set type: genes associated with a disease
Resource: http://www.orphadata.org/

Genes (101):
- ACTA1 (actin alpha 1, skeletal muscle)
- ACTC1 (actin alpha cardiac muscle 1)
- ACTN2 (actinin alpha 2)
- ANK2 (ankyrin 2)
- ARMCX1 (armadillo repeat containing X-linked 1)
- ASB10 (ankyrin repeat and SOCS box containing 10)
- ASB5 (ankyrin repeat and SOCS box containing 5)
- C10orf71 (chromosome 10 open reading frame 71)
- C14orf180 (chromosome 14 open reading frame 180)
- CACNA2D1 (calcium voltage-gated channel auxiliary subunit alpha2delta 1)
- CACNG1 (calcium voltage-gated channel auxiliary subunit gamma 1)
- CAP2 (cyclase associated actin cytoskeleton regulatory protein 2)
- CASQ2 (calsequestrin 2)
- CAV3 (caveolin 3)
- CAVIN4 (caveolae associated protein 4)
- CCDC85A (coiled-coil domain containing 85A)
- CKM (creatine kinase, M-type)
- CLSTN2 (calsyntenin 2)
- CMYA5 (cardiomyopathy associated 5)
- COX6A2 (cytochrome c oxidase subunit 6A2)
- COX7A1 (cytochrome c oxidase subunit 7A1)
- CRYAB (crystallin alpha B)
- CSRP3 (cysteine and glycine rich protein 3)
- CXCL12 (C-X-C motif chemokine ligand 12)
- DCLK1 (doublecortin like kinase 1)
- DES (desmin)
- DHRS7C (dehydrogenase/reductase 7C)
- DNAJB5 (DnaJ heat shock protein family (Hsp40) member B5)
- DOK5 (docking protein 5)
- DTNA (dystrobrevin alpha)
- EBF2 (EBF transcription factor 2)
- EDNRA (endothelin receptor type A)
- EML1 (EMAP like 1)
- FABP3 (fatty acid binding protein 3)
- FHL1 (four and a half LIM domains 1)
- FLNC (filamin C)
- FNDC5 (fibronectin type III domain containing 5)
- GFRA1 (GDNF family receptor alpha 1)
- HRC (histidine rich calcium binding protein)
- HSPB2 (heat shock protein family B (small) member 2)
- HSPB3 (heat shock protein family B (small) member 3)
- HSPB6 (heat shock protein family B (small) member 6)
- HSPB7 (heat shock protein family B (small) member 7)
- HSPB8 (heat shock protein family B (small) member 8)
- IGFBP5 (insulin like growth factor binding protein 5)
- ITGA7 (integrin subunit alpha 7)
- KCNJ8 (potassium inwardly rectifying channel subfamily J member 8)
- KLHL38 (kelch like family member 38)
- KLHL40 (kelch like family member 40)
- KLHL41 (kelch like family member 41)
- LDB3 (LIM domain binding 3)
- LMOD1 (leiomodin 1)
- MRAS (muscle RAS oncogene homolog)
- MYF6 (myogenic factor 6)
- MYH1 (myosin heavy chain 1)
- MYH2 (myosin heavy chain 2)
- MYH7 (myosin heavy chain 7)
- MYL1 (myosin light chain 1)
- MYL2 (myosin light chain 2)
- MYL3 (myosin light chain 3)
- MYOC (myocilin)
- MYOZ1 (myozenin 1)
- MYOZ2 (myozenin 2)
- NES (nestin)
- NRAP (nebulin related anchoring protein)
- PABPC5 (poly(A) binding protein cytoplasmic 5)
- PCDHB3 (protocadherin beta 3)
- PCDHB4 (protocadherin beta 4)
- PCDHGA2 (protocadherin gamma subfamily A, 2)
- PCDHGA3 (protocadherin gamma subfamily A, 3)
- PDE4DIP (phosphodiesterase 4D interacting protein)
- PDZRN3 (PDZ domain containing ring finger 3)
- PHLDB1 (pleckstrin homology like domain family B member 1)
- PLPP7 (phospholipid phosphatase 7 (inactive))
- PPP1R3A (protein phosphatase 1 regulatory subunit 3A)
- PPP1R3C (protein phosphatase 1 regulatory subunit 3C)
- PPP2R3A (protein phosphatase 2 regulatory subunit B''alpha)
- PRKG1 (protein kinase cGMP-dependent 1)
- PRRX1 (paired related homeobox 1)
- PTPRQ (protein tyrosine phosphatase receptor type Q)
- RBM24 (RNA binding motif protein 24)
- RNF150 (ring finger protein 150)
- RPL7P3 (ribosomal protein L7 pseudogene 3)
- RUNX1T1 (RUNX1 partner transcriptional co-repressor 1)
- SGCD (sarcoglycan delta)
- SGCG (sarcoglycan gamma)
- SH3BGR (SH3 domain binding glutamate rich protein)
- SLIT2 (slit guidance ligand 2)
- SLN (sarcolipin)
- SMCO1 (single-pass membrane protein with coiled-coil domains 1)
- SMPX (small muscle protein X-linked)
- SMTNL2 (smoothelin like 2)
- SMYD1 (SET and MYND domain containing 1)
- SYNPO2 (synaptopodin 2)
- SYPL2 (synaptophysin like 2)
- TATDN2P3 (TatD DNase domain containing 2 pseudogene 3)
- TCEAL7 (transcription elongation factor A like 7)
- TLN2 (talin 2)
- TMEM47 (transmembrane protein 47)
- TRDN (triadin)
- ZNF423 (zinc finger protein 423)
